GO term: positive regulation of AMPA glutamate receptor clustering
Species: Mus musculus
Database: Gene Ontology annotations
Description: Any process that activates or increases the frequency, rate or extent of AMPA glutamate receptor clustering.
Identifier: GO:1904719
Synonyms: positive regulation of alpha-amino-3-hydroxy-5-methyl-4-isoxazole propionate selective glutamate receptor clustering; positive regulation of AMPA receptor clustering; up regulation of alpha-amino-3-hydroxy-5-methyl-4-isoxazole propionate selective glutamate receptor clustering; up regulation of AMPA glutamate receptor clustering; up regulation of AMPA receptor clustering; up-regulation of alpha-amino-3-hydroxy-5-methyl-4-isoxazole propionate selective glutamate receptor clustering
Parent terms: is a positive regulation of postsynaptic membrane organization; is a positive regulation of receptor clustering; is a regulation of AMPA glutamate receptor clustering
Regulates: positively regulates AMPA glutamate receptor clustering
Aspect: biological process
Evidence codes: IEA electronic annotation; ISO sequence orthology; ISS sequence or structural similarity

Genes annotated directly (2):
- Zdhhc2 (zinc finger, DHHC domain containing 2): involved in, ISS; ISO; IEA
- Ssh1 (slingshot protein phosphatase 1): involved in, ISO; IEA

Genes annotated directly: involved in, ISO (7):
Pick1 Git1 Dlg4 Grip2 Snx27 Nsf Ppfia1
